Organism: Mus musculus
Source: Gene Ontology annotations
Aspect: biological process
Evidence codes: IMP mutant phenotype

Genes annotated directly (3):
- Fancb (Fanconi anemia, complementation group B): acts upstream of or within, IMP PMID:35596251
- Foxo3 (forkhead box O3): acts upstream of or within, IMP PMID:12855809
- Gas2 (growth arrest specific 2): acts upstream of or within, IMP PMID:27734842

GO term: initiation of primordial ovarian follicle growth
Increase in size of primordial follicles including proliferation and shape changes of granulosa and/or theca cells until oocyte is surrounded by one layer of cuboidal shaped granulosa cells (primary follicle).
Identifier: GO:0001544
Parent terms: is a ovulation cycle process; part of ovarian follicle development
